Gene list: regulation of mitotic cell cycle, embryonic (GO:0009794)
Species: Caenorhabditis elegans
Database: WormEnrichr library GO Biological Process GeneRIF
Set type: genes linked to the term through PubMed papers that mention both

Genes (26):
ani-1, bub-1, cdc-25.1, cdc-48.1, clk-2, cyb-3, fzr-1, ham-3, let-711, lin-35, mes-4, mrg-1, ndc-80, npl-4.1, npp-3, pal-1, pam-1, plk-1, puf-5, puf-6, puf-7, puf-8, sas-5, swsn-2.2, tim-1,
ufd-1
